# PD 169316

Organism: Homo sapiens
Source: Harmonizome dataset CTD Gene-Chemical Interactions
Set type: chemical
Association: gene-chemical associations by manual literature curation
Measurement: association by literature curation

Genes (18):
- RELA (RELA proto-oncogene, NF-kB subunit)
- EGFR (epidermal growth factor receptor)
- BAX (BCL2 associated X, apoptosis regulator)
- MAPK3 (mitogen-activated protein kinase 3)
- PTGS2 (prostaglandin-endoperoxide synthase 2)
- MAPK11 (mitogen-activated protein kinase 11)
- PLD1 (phospholipase D1)
- MAPK14 (mitogen-activated protein kinase 14)
- PLD2 (phospholipase D2)
- MAPK1 (mitogen-activated protein kinase 1)
- BCL2 (BCL2 apoptosis regulator)
- TNF (tumor necrosis factor)
- AIFM1 (apoptosis inducing factor mitochondria associated 1)
- HSPB1 (heat shock protein family B (small) member 1)
- CYP1A1 (cytochrome P450 family 1 subfamily A member 1)
- CASP9 (caspase 9)
- PARP1 (poly(ADP-ribose) polymerase 1)
- CASP3 (caspase 3)

Link: http://ctdbase.org/detail.go?type=chem&acc=C408604
